# tetrapyrrole biosynthetic process

Organism: Candidozyma auris
Source: Gene Ontology annotations
Aspect: biological process
Evidence codes: IEA electronic annotation

The chemical reactions and pathways leading to the formation of tetrapyrroles, natural pigments containing four pyrrole rings joined by one-carbon units linking position 2 of one pyrrole ring to position 5 of the next.

Genes annotated directly: acts upstream of or within, IEA (8):
- B9J08_001887
- B9J08_003738
- B9J08_003999
- B9J08_004372
- CJI97_002548
- CJI97_003812
- CJI97_004024
- CJI97_004435

Further genes annotated to more specific terms (12):
- CJI97_001445
- B9J08_001161
- CJI97_000326
- B9J08_000326
- CJI97_002524
- B9J08_004706
- CJI97_001463
- CJI97_004745
- CJI97_002076
- CJI97_004689
- B9J08_001503
- CJI97_001101

Identifier: GO:0033014
Synonyms: tetrapyrrole anabolism; tetrapyrrole biosynthesis; tetrapyrrole formation; tetrapyrrole synthesis
Parent terms: is a biosynthetic process; is a tetrapyrrole metabolic process
Child terms with annotated genes: porphyrin-containing compound biosynthetic process (13)
